Organism: Macaca mulatta
Source: Gene Ontology annotations
Aspect: biological process
Evidence codes: IBA biological aspect of ancestor

Genes annotated directly (1):
- LIG1 (DNA ligase 1): involved in, IBA

GO term: Okazaki fragment processing involved in mitotic DNA replication
Any DNA replication, Okazaki fragment processing that is involved in mitotic cell cycle DNA replication.
Identifier: GO:1903461
Synonyms: DNA replication, Okazaki fragment processing involved in DNA replication involved in S phase involved in mitotic cell cycle; DNA replication, Okazaki fragment processing involved in DNA replication involved in S-phase involved in mitotic cell cycle; DNA replication, Okazaki fragment processing involved in mitotic nuclear cell cycle DNA replication
Parent terms: is a DNA replication, Okazaki fragment processing; is a mitotic cell cycle process; part of mitotic DNA replication
